GO term: negative regulation of translation in response to stress
Species: Sus scrofa
Database: Gene Ontology annotations
Description: Any process that stops, prevents or reduces the rate of translation as a result of a stimulus indicating the organism is under stress.
Identifier: GO:0032055
Synonyms: down regulation of translation in response to stress; down-regulation of translation in response to stress; downregulation of translation in response to stress
Parent terms: is a negative regulation of translation; is a regulation of translation in response to stress
Child terms with annotated genes: negative regulation of translation in response to endoplasmic reticulum stress (2)
Aspect: biological process
Evidence codes: IEA electronic annotation; ISS sequence or structural similarity

Genes annotated directly (1):
- ANG (angiogenin): involved in, ISS; IEA

Further genes annotated to more specific terms (2):
- DNAJC3 (DnaJ heat shock protein family (Hsp40) member C3)
- SESN2 (sestrin 2)
